# regulation of division septum assembly

Organism: Saccharomyces cerevisiae S288C
Source: Gene Ontology annotations
Aspect: biological process
Evidence codes: IBA biological aspect of ancestor

Any process that modulates the frequency, rate or extent of division septum formation. Division septum formation is the assembly and arrangement of a septum that spans the plasma membrane interface between progeny cells following cytokinesis.

Genes annotated directly (1):
- FUS2 (Fus2p): involved in, IBA

Further genes annotated to more specific terms (4):
KSS1, RIM101, SLT2, TEM1

Identifier: GO:0032955
Synonyms: regulation of division septum formation
Parent terms: is a regulation of cell septum assembly
Regulates: regulates division septum assembly
Child terms with annotated genes: positive regulation of division septum assembly (4); regulation of mitotic division septum assembly (1)
